Organism: Homo sapiens
Source: miEAA, GO Annotations indirect mature

microRNAs (25):
hsa-miR-5681a hsa-miR-6785-5p hsa-miR-6883-5p hsa-miR-192-5p hsa-miR-136-5p hsa-miR-7106-5p hsa-miR-4756-5p hsa-miR-6129 hsa-miR-4739 hsa-miR-6797-5p hsa-miR-149-3p hsa-miR-6127 hsa-miR-4728-5p hsa-miR-766-5p hsa-miR-4510 hsa-miR-1321 hsa-miR-335-5p hsa-miR-6133 hsa-miR-6730-5p hsa-miR-488-3p hsa-miR-133a-3p hsa-miR-26b-5p hsa-miR-1249-5p hsa-miR-6130 hsa-miR-4433b-3p

microRNA set: regulation of atrial cardiac muscle cell membrane repolarization (GO:0060372)
